GO term: gap junction
Species: Canis lupus familiaris
Database: Gene Ontology annotations
Description: A cell-cell junction composed of pannexins or innexins and connexins, two different families of channel-forming proteins.
Identifier: GO:0005921
Synonyms: communicating junction; gap junction macula; gap junction plaque; macula communicans; zonula communicans
Parent terms: is a cell-cell junction
Child terms with annotated genes: connexin complex (22)
Aspect: cellular component
Evidence codes: IEA electronic annotation; ISS sequence or structural similarity

Genes annotated directly (2):
- GJA1 (gap junction protein alpha 1): located in, IEA; ISS
- TJP1 (tight junction protein 1): located in, IEA; ISS

Genes annotated directly: located in, IEA (27):
A0A8I3MI75 A0A8I3PLU2 CALB2 CCN3 GJA10 GJA3 GJA4 GJA5 GJA8 GJA9 GJB1 GJB2 GJB3 GJB4 GJB5 GJB6 GJB7 GJC1 GJC2 GJC3 GJD2 LOC119868825 PANX1 PANX2 PANX3
SGSM3 SPECC1L

Further genes annotated to more specific terms (1):
GJE1
